# sinoatrial valve morphogenesis (GO:0003185)

Organism: Homo sapiens
Source: miEAA, GO Annotations indirect mature

microRNAs (19):
hsa-let-7c-5p hsa-miR-135b-5p hsa-miR-548aj-3p hsa-miR-499a-3p hsa-miR-92a-3p hsa-miR-548j-3p hsa-miR-548x-3p hsa-miR-21-5p hsa-miR-23a-3p hsa-miR-7844-5p hsa-miR-548ae-3p hsa-let-7b-5p hsa-miR-223-3p hsa-miR-548am-3p hsa-miR-548aq-3p hsa-miR-214-3p hsa-miR-548ah-3p hsa-miR-4668-5p hsa-miR-26b-5p
